Organism: Homo sapiens
Source: Enrichr library Rummagene signatures
Set type: gene sets mined from supplementary tables of open-access papers
Resource: https://rummagene.com/

Labelled up (9):
ASCL2, AXIN2, BMP4, KITLG, LGR5, MRTO4, PPIF, SOX4, ZNRF3

Gene list: PMC4388387-pone.0122333.s005.xlsx-270 WTG up-Van Der Flier Et Al 2007 3
Study: PMC4388387
